Organism: Homo sapiens
Source: GenCC gene-disease validity submissions

Genes (1):
- MCM9 (minichromosome maintenance 9 homologous recombination repair factor): moderate (autosomal recessive, Ambry Genetics); limited (unknown, Ambry Genetics); strong (autosomal recessive, Labcorp Genetics (formerly Invitae)) PMID:150126 PMID:246902; supportive (autosomal recessive, Orphanet) PMID:25480036

Disease: 46,XX ovarian dysgenesis-short stature syndrome
Identifier: MONDO:0014520
